# embryonic body morphogenesis

Organism: Homo sapiens
Source: Gene Ontology annotations
Aspect: biological process
Evidence codes: IEA electronic annotation; ISS sequence or structural similarity

The process in which the anatomical structures of the embryonic soma are generated and organized.

Genes annotated directly (5):
- IFT122 (intraflagellar transport 122): involved in, ISS
- FUZ (fuzzy planar cell polarity protein): involved in, ISS
- GREM2 (gremlin 2, DAN family BMP antagonist): involved in, ISS; IEA
- ZNF281 (zinc finger protein 281): involved in, ISS; IEA
- OFD1 (OFD1 centriole and centriolar satellite protein): involved in, IEA

Identifier: GO:0010172
Parent terms: is a body morphogenesis; is a embryonic morphogenesis
